Organism: Rattus norvegicus
Source: miEAA, miRWalk GO mature

microRNAs (1):
rno-miR-7a-5p

microRNA set: GO0016044 cellular membrane organization
